Dyschromatosis symmetrica hereditaria
Homo sapiens, Orphanet rare diseases and associated genes

A rare genodermatosis characterized by the presence of the mixture of hyperpigmented and hypopigmented macules of approximately 5mm in diameter, principally located on the extremities.

Identifier: ORPHA:41
Parent terms: is a Genetic hyperpigmentation of the skin; is a Hyperpigmentation of the skin

Associated genes (1):
- ADAR (adenosine deaminase RNA specific): disease-causing germline mutation(s), PMID:12916015
